Organism: Homo sapiens
Source: Harmonizome dataset TISSUES Curated Tissue Protein Expression Evidence Scores
Set type: tissue
Association: protein-tissue associations by integrating evidence from manual literature curation
Measurement: association by literature curation

Genes (1300):
A1BG AACS ABCA13 ABCA3 ABCA7 ABCC11 ABCF1 ABCG2 ACACA ACADSB ACIN1 ACOT11 ACSM6 ACT ACTC1 ACTG2 ACTN4 ACTR6 ACVR2A ACYP1 ADA ADA2 ADAM11 ADAM15 ADAM9
ADAMTS17 ADAT2 ADCY6 ADGRE1 ADGRG5 ADK ADORA2A ADPRH ADPRM ADPRS ADRB2 AFG2B AGAP2 AGR2 AHSG AIRE AKAP13 AKAP5 AKIRIN1 AKR1D1 ALKBH3 ALKBH7 AMPH AMY1A AMY1B
AMY1C AMZ2 ANGPTL4 ANK3 ANKFY1 ANKRD17 ANKRD6 ANO9 ANP32E ANXA6 APBB1IP APCDD1 APCDD1L APH1A APIP AQR ARFGAP1 ARGLU1 ARHGAP35 ARHGAP8 ARHGEF12 ARL2BP ARL5A ARL8A ARMC10
ARPC4 ARRB2 ASCC2 ASCC3 ASCL1 ATAD3B ATF2 ATG10 ATG13 ATG16L1 ATG2A ATG2B ATP11B ATP2A1 ATP2C1 ATP5MF ATP5MG ATP5PD ATP6V1H ATP8B2 ATXN3 AURKA AVPR2 AZGP1 B3GALNT2
B3GNT7 B4GALT5 BACC1 BAG1 BAGE3 BARD1 BAZ2B BCAR1 BCL11B BECN1 BEX2 BFSP1 BICDL1 BIN2 BIRC2 BIRC5 BLID BLOC1S6 BLTP2 BMI1 BMP2K BMP5 BOD1L1 BPHL BPIFA2
BRCA1 BRME1 BTAF1 BTC BTN1A1 BTN3A2 BTN3A3 BUD31 C12orf57 C14orf93 C16orf89 C1orf115 C1orf159 C3orf52 C4A C4B CACNA1H CACNA2D2 CALCA CALCOCO1 CALCOCO2 CALCR CALML4 CAMK4 CANT1
CAPS CAPZA2 CARMIL1 CARS2 CASC3 CASP10 CASP4 CASP8 CASP8AP2 CASR CBR1 CC2D2A CCAR1 CCDC107 CCDC134 CCDC6 CCL25 CCL27 CCM2 CCND3 CCNF CCNG1 CCNI2 CCNT1 CCPG1
CCR2 CCR8 CCT4 CCT8 CD163L1 CD164 CD1A CD1E CD27 CD320 CD36 CD3E CD4 CD44 CD5 CD59 CD99L2 CDC42EP1 CDH26 CDIPT CDK1 CDK13 CDK5R1 CDK7 CDKN2C
CDKN2D CEL CENPE CENPF CEP162 CEP170B CEP57 CEP76 CEP85L CFAP298 CHAD CHD3 CHEK1 CHEK2 CHRDL2 CHRFAM7A CHRNA1 CHRNA3 CHRNA7 CIP2A CIZ1 CKAP2L CLCN7 CLDN7 CLEC3A
CLIC1 CLMN CLTC CLU CMAS CMC2 CMYA5 CNOT11 CNOT4 COA3 COA4 COG7 COIL COL4A3 COL9A1 COLQ COMMD4 COMMD5 COPRS COPS7A COQ10A COQ8A COQ8B CORO1A CRISPLD2
CRYAB CRYGS CRYZL1 CSN1S1 CSN2 CSN3 CSRNP3 CST2 CST4 CSTF3 CTNNBL1 CTSC CTSO CTSV CTTN CUL1 CUL9 CUX1 CXCL12 CXCL16 CXCR3 CYB561 CYP2A6 CYP2C8 CYP2C9
CYP2U1 CYP4Z1 CYREN CYTIP DAAM1 DAZAP2 DBNL DCAF1 DCAF7 DCST2 DCT DCTN5 DDR1 DDR2 DDX19B DDX43 DDX52 DEAF1 DENND1C DEPDC1B DEPTOR DFFA DHDDS DHX35 DIAPH1
DIAPH3 DIP2A DIPK2B DIXDC1 DLG3 DLG4 DMAC1 DMC1 DNAJC11 DNASE1L2 DNTT DNTTIP1 DNTTIP2 DOC2A DOCK7 DOK7 DONSON DRG2 DSEL DTX2 DUOX1 DUOX2 DUOXA1 DUOXA2 DUS3L
DUSP5 DYSF E2F8 EBAG9 EDARADD EDEM1 EDEM2 EEPD1 EFHD1 EGLN2 EIF3A EIF3E EIF4E2 EIF5A ELMO3 ELP3 ENAH ENTREP1 EOGT EPN1 ERBB2 ERBB4 ERG ERGIC3 ERH
ESCO1 ESCO2 ESF1 ESR1 ESR2 ESRP1 ESYT2 ETV5 ETV7 EVPL EXOC2 EXOC7 EXOSC10 EXOSC2 F2 F2RL2 FABP3 FABP7 FASTKD1 FASTKD4 FBH1 FBP1 FBXL12 FBXO3 FBXW2
FCHO1 FCSK FDCSP FERMT3 FGB FGFR2 FGFR4 FGG FGGY FIBP FKBP3 FKBP4 FKBP5 FLI1 FLNB FN3KRP FOLR1 FOSB FOXA1 FOXN1 FUT7 FXR1 FXYD3 FYTTD1 FZR1
GABARAPL1 GABRA5 GABRB2 GAL3ST4 GALNT6 GALT GBP2 GDPD5 GET4 GFPT2 GFRA1 GFRA4 GGA2 GGT6 GHDC GINS4 GJB6 GLRX2 GLS2 GLYCAM1 GNA13 GNAI2 GNGT2 GNL2 GOLGA5
GOLGA7 GON4L GPA33 GPR132 GPR157 GPR183 GPR82 GPSM1 GRAP2 GRB2 GREB1 GRPR GSDMD GSDME GSTK1 GSTT1 GTPBP8 GUSBP1 GYG2 GZMK H1-2 H1-3 H3C1 H3C10 H3C11
H3C12 H3C2 H3C3 H3C4 H3C6 H3C7 H3C8 HACL1 HAL HBA1 HBA2 HCFC1 HCFC1R1 HDAC2 HDLBP HHEX HHIPL2 HIVEP2 HLA-DPA1 HM13 HMCN2 HMGA1 HMGB1 HMMR HNRNPC
HNRNPD HNRNPK HP HPN HPX HSD17B12 HSPA5 HSPA9 HSPB1 HSPD1 HTN3 ICE2 ICOS ID4 IFT22 IFT74 IFT80 IGFALS IGHA2 IGKC IKBKB IKBKG IKZF1 IKZF3 IL18R1
IL21R IL22RA2 IL33R IL38 IL4R ILF2 IMMT IMPA1 INF2 ING1 ING2 INO80C INPP5K INSIG1 IRAG2 ITGB5 ITIH1 ITIH5 ITK ITM2A ITPKC ITPRID2 IYD JARID2 JCHAIN
JPT1 JTB KANSL1 KAT7 KCNAB1 KCNJ11 KCNJ16 KCNJ5 KCTD17 KDM5B KDM8 KIAA0586 KIAA1217 KIDINS220 KIF15 KIF9 KLC2 KLHL12 KLHL27 KLHL6 KLK12 KLRG2 KMT5A KMT5B KNG1
KPNA1 KPNA2 KPNB1 KRIT1 KRT16 KRT19 KRT7 KRT71 KRT81 KTN1 LACRT LALBA LAMP1 LARP1 LARP1B LASP1 LAT LCK LDAF1 LEF1 LETM1 LGALS1 LGALS3BP LGR6 LHCGR
LIG1 LIMS2 LIN7A LIN9 LIPC LMAN1 LMCD1 LMF2 LMO4 LMOD1 LPAR6 LPL LPO LRG1 LRRC26 LRRC59 LSM14A LSM4 LTF LY6E LY75 LYSMD3 LYSMD4 LYZ MACROD2
MAEA MAGED2 MAGI3 MAGOH MAP7D1 MARK4 MARS1 MARVELD3 MAST4 MATR3 MAU2 MAX MBOAT4 MC1R MCL1 MCM10 MDM4 MEAK7 MEOX1 METRNL METTL17 METTL21A MFGE8 MICAL2 MIEF2
MIMS2 MIR1244-1 MLPH MLST8 MMP13 MMP17 MMP19 MPHOSPH10 MPP1 MPP7 MR1 MRAP MRC1 MRPL14 MRPL17 MRPL20 MRPL41 MRPS16 MRTFB MS4A7 MTA1 MTA2 MTFMT MTHFD1L MTHFD2
MTHFSD MTPAP MTX2 MUC1 MUC15 MUC4 MUCL1 MUM1 MYADM MYBL2 MYBPC1 MYCT1 MYH14 MYH4 MYO18A MYOF NAA10 NAA15 NAA40 NADSYN1 NAGPA NAP1L1 NAP1L2 NAT10 NBPF1
NBPF10 NBPF11 NBPF12 NBPF15 NBPF9 NCAPD2 NCOA4 NDUFA13 NDUFA2 NEDD1 NEDD9 NEK2 NEK4 NELFCD NEMF NEU3 NEU4 NEURL3 NFKB2 NGFR NHEJ1 NIN NKIRAS2 NKX2-1 NLRC4
NLRP6 NOD1 NOD2 NONO NOSTRIN NOTCH2 NPHP3 NPIPB3 NR1H2 NR2F2 NRG1 NRIP1 NRP1 NRP2 NSUN5 NSUN5P1 NSUN5P2 NUDT1 NUDT14 NUPR1 NUTF2 OASL OAZ3 ODF2L OGDH
OR56B1 ORAI1 ORC3 OSBPL11 OSGIN1 OTUD4 OVOL2 OXGR1 PA2G4 PACSIN3 PAM PARM1 PARP10 PARP15 PARP4 PARP9 PARPBP PARS2 PARVA PAX1 PCBP2 PCM1 PCYOX1 PDCD11 PDCD7
PDE7A PDE8B PDIA3 PDLIM7 PDRG1 PDZRN4 PELI1 PELI3 PEPD PERP PES1 PEX1 PFDN1 PFDN5 PFDN6 PFKM PGAM1 PGAM2 PGAP1 PGAP2 PGLYRP2 PGM2 PGR PHB1 PHF19
PHF6 PI4KAP2 PIAS3 PIGA PIGM PIGR PIK3C2B PIK3C2G PIK3IP1 PINX1 PIP PITRM1 PKD2 PKIG PKMYT1 PKN1 PKP4 PLA2G2F PLAGL1 PLCG1 PLD3 PLEKHA8 PLG PLK4 PLP2
PLPP6 PLS3 PLSCR4 PMCH PMPCA PNN PNPO PODNL1 POLL POMGNT1 POP5 POTEF POU2F1 POU5F1B PPM1M PPP1R12C PPP1R14C PPP1R8 PPP2R5A PPP4C PQBP1 PRDM15 PRELID3A PREX2 PRH1
PRH2 PRICKLE3 PRKAA1 PRKRIP1 PRL PRLR PRMT5 PRORP PRPF31 PRPS1 PRPS2 PRRC2C PRSS16 PRSS50 PRUNE1 PRXL2B PSAP PSMA6 PSMB7 PSMC1 PSMD5 PSMD6 PSME3 PSME4 PTBP1
PTCRA PTGES PTK6 PTP4A1 PTP4A2 PTPN13 PTPN14 PTPN6 PTPRCAP PTPRR PTPRU PTTG1 PTTG1IP PUS1 PYCR3 PYROXD2 QARS QRSL1 RAB27A RAB29 RAB34 RAB37 RAB4B RABEP2 RABEPK
RABGAP1 RABGGTA RAC1 RAD17 RAE1 RAG2 RALB RAN RANBP17 RARB RBCK1 RBM22 RBM25 RBM38 RBMX RBMXL1 RCAN1 RCC1 RDH5 RER1 RET RETSAT REV1 RGS1 RGS12
RHEB RHOA RIC3 RIMBP2 RLIM RMDN1 RNF111 RNF128 RNF135 RNF14 RNF20 RNF207 RNF213 RNF31 RNF40 RNPS1 ROPN1B RPAP1 RPE RPL10 RPL24 RPL27 RPL29 RPL30 RPL32
RPL36 RPL38 RPL7 RPLP2 RPP14 RPS11 RPS12 RPS16 RPS17 RPS19 RPS19BP1 RPS20 RPS24 RPS27 RPS6KA1 RPS6KA2 RPUSD4 RREB1 RRM1 RRM2 RRN3 RUBCN RUFY4 RUSF1 RUVBL2
RWDD3 RXRB S100A11 S100A13 S100A2 S100A8 S1PR5 SAA1 SAA2 SAFB SAMSN1 SARNP SASH1 SCAI SCARB2 SCD SCGB1D1 SCGB2A1 SCML4 SCN9A SCPEP1 SDC1 SDHC SDR42E1 SEBOX
SEC24C SEC62 SEL1L2 SELENOT SEMA6B SEPHS1 SEPTIN1 SERINC2 SERPINA1 SERPINB5 SFI1 SFXN1 SFXN4 SGK3 SGO1 SH2B1 SHC1 SHMT1 SIGLEC1 SIGLEC10 SIGMAR1 SIK3 SIMC1 SIT1 SIVA1
SKA1 SLA2 SLAMF8 SLC16A10 SLC16A11 SLC17A8 SLC19A1 SLC1A5 SLC23A2 SLC24A5 SLC25A10 SLC25A16 SLC25A4 SLC26A4 SLC2A5 SLC35B2 SLC35C1 SLC38A10 SLC39A1 SLC3A2 SLC44A4 SLC46A2 SLC52A3 SLC5A5 SLC61A1
SLC6A14 SLC6A6 SLC9A4 SLC9A6 SLCO1B1 SLMAP SMAD1 SMARCC1 SMC5 SMPD4 SNAI1 SNCG SNRPB SNRPD2 SNRPN SNTB1 SNTB2 SNX11 SNX14 SNX15 SNX20 SNX29 SOD2 SORT1 SP100
SPACA9 SPC24 SPDEF SPEF2 SPHK1 SPIB SPIDR SPIN2B SPINT1 SPN SPNS1 SPP1 SPTSSB SREK1 SRI SRP68 SRPRA SRPRB SRSF5 SRSF8 SRXN1 ST14 ST6GAL1 ST6GALNAC2 ST6GALNAC6
STAG1 STAG2 STAG3L1 STAG3L2 STAG3L3 STAP2 STARD3 STARD9 STATH STC2 STK16 STK26 STK3 STK4 STOML1 SUCLG2 SUCO SUN1 SVEP1 SYCP1 SYDE2 SYNCRIP SYNE3 SYNE4 SYS1
SYTL2 TAF1 TAOK2 TBC1D10A TBC1D16 TBC1D17 TBX3 TBX6 TCF4 TCF7 TCIM TCOF1 TCTN1 TDO2 TERF2 TESPA1 TFAP2B TFAP2C TFDP2 TFF1 TG TGOLN2 THAP6 THEMIS THEMIS2
THSD4 THUMPD2 TIGD5 TIMM8B TIMP3 TKFC TLE1 TLR3 TMEM116 TMEM138 TMEM184B TMEM198 TMEM234 TMEM256 TMEM259 TMEM43 TMEM51 TMEM63B TMEM91 TMLHE TMPO TMSB10 TMT1A TMTC1 TMX2
TNC TNFRSF18 TNFSF11 TNKS2 TNRC18 TP53I3 TP53INP1 TP73 TPD52 TPD52L1 TPD52L2 TPGS1 TPI1 TPM1 TPM2 TPM3 TPO TPP2 TPRG1 TPT1 TRA TRADD TRAF3 TRAF4 TRAF5
TRAIP TRAM1 TREX1 TRIM16 TRIM21 TRIM24 TRIM33 TRIM34 TRIM45 TRIM56 TRIM6-TRIM34 TRPC4AP TSHR TSPAN17 TUBB TUBB6 TUBD1 TUBG1 TUBG2 TUT4 TXN TXNRD1 UAP1 UBAP2L UBE2F
UBE2K UBE2L6 UBE2Z UBOX5 UBR4 UBTD2 UCK1 UFM1 UGDH UGT2B15 UHRF1 UMODL1 USB1 USE1 USP15 USP46 USP7 UVSSA UXT VCPIP1 VDAC1 VEGFA VIM VMAC VPS13C
VPS26C VPS29 VTCN1 VTI1A VWF WDR1 WDR5 WEE2 WHAMM WNK1 WNT10A WNT2B WNT3A WNT4 WNT7A WNT7B WWP1 XAF1 XDH XPO5 XPO6 XRCC5 XYLB YPEL3 YWHAB
YY1AP1 ZACN ZBED8L ZBTB45 ZC3H14 ZC3HC1 ZCCHC24 ZCCHC3 ZCCHC7 ZDHHC12 ZDHHC3 ZFP62 ZFYVE1 ZFYVE27 ZFYVE28 ZGPAT ZKSCAN2 ZMAT4 ZMAT5 ZMYND8 ZNF135 ZNF140 ZNF146 ZNF175 ZNF202
ZNF304 ZNF350 ZNF385A ZNF394 ZNF407 ZNF467 ZNF485 ZNF525 ZNF574 ZNF619 ZNF620 ZNF665 ZNF668 ZNF675 ZNF692 ZNF696 ZNF750 ZNF788P ZNF818P ZNF823 ZNF839 ZNHIT3 ZNHIT6 ZSCAN30 ZSCAN32

Gene list: trunk
1: The human or animal body apart from the head and appendages. 2: The thorax of an insect. (BRENDA Tissue and Enzyme Source Ontology, BTO_0001493)
